Organism: Mus musculus
Source: miEAA, GO Annotations indirect mature

microRNAs (44):
- mmu-miR-466m-3p
- mmu-miR-335-3p
- mmu-miR-466o-3p
- mmu-miR-3057-5p
- mmu-miR-5098
- mmu-miR-139-3p
- mmu-miR-466q
- mmu-miR-343
- mmu-miR-15a-5p
- mmu-miR-129-1-3p
- mmu-miR-1b-5p
- mmu-miR-344g-3p
- mmu-miR-669d-5p
- mmu-miR-362-3p
- mmu-miR-26a-5p
- mmu-miR-1964-5p
- mmu-miR-669c-3p
- mmu-miR-3473c
- mmu-miR-28a-5p
- mmu-miR-466i-3p
- mmu-miR-324-3p
- mmu-miR-7a-5p
- mmu-miR-1962
- mmu-miR-466c-3p
- mmu-miR-467f
- mmu-miR-466p-3p
- mmu-miR-760-3p
- mmu-miR-708-5p
- mmu-miR-129-5p
- mmu-miR-466f-3p
- mmu-miR-490-5p
- mmu-miR-879-5p
- mmu-miR-223-3p
- mmu-miR-129-2-3p
- mmu-miR-485-5p
- mmu-miR-466b-3p
- mmu-miR-7b-5p
- mmu-miR-5114
- mmu-miR-692
- mmu-miR-3473b
- mmu-miR-532-3p
- mmu-miR-329-3p
- mmu-miR-3470a
- mmu-miR-27a-3p

microRNA set: optic nerve development (GO:0021554)
